# cytoplasmic vesicle lumen

Organism: Bos taurus
Source: Gene Ontology annotations
Aspect: cellular component
Evidence codes: IEA electronic annotation

The volume enclosed by a cytoplasmic vesicle.

Genes annotated directly (2):
- ADA (adenosine deaminase): located in, IEA
- SERPINI1 (serpin family I member 1): located in, IEA

Further genes annotated to more specific terms (8):
PRTN3 IGF1 PDYN PCSK1 GRP VPS13A PENK DBH

Identifier: GO:0060205
Parent terms: is a vesicle lumen; is a intracellular organelle lumen; part of cytoplasmic vesicle
Child terms with annotated genes: secretory granule lumen (9)
